Organism: Macaca mulatta
Source: Gene Ontology annotations
Aspect: biological process
Evidence codes: IEA electronic annotation

Genes annotated directly: involved in, IEA (6):
- IKBKG (inhibitor of nuclear factor kappa B kinase regulatory subunit gamma)
- LIMK2 (LIM domain kinase 2)
- MYO5A (myosin VA)
- RAB11A (RAB11A, member RAS oncogene family)
- SYT11 (synaptotagmin 11)
- TESK1 (testis associated actin remodelling kinase 1)

Further genes annotated to more specific terms (66):
STXBP3, DYNC1I1, KIF1A, BICDL2, EPHX4, SNAPIN, DTNBP1, AP3D1, KIFC2, UNC13C, KIF5B, AP3M2, SPG11, KIF1C, MX1, CADPS, CADPS2, MX2, LIN7B, LIN7A, KIF1B, TRAK1, UNC13B, PPFIA2, AP3M1,
F7A2P7, KIF5A, STXBP1, DNM1, SNAP25, CDK5, AP3S1, FYCO1, UNC13A, NDE1, SNCA, COPS5, AP3B2, TRIM46, HTT, PDZD11, TRAK2, STXBP2, RAB17, CCDC186, GPR143, MREG, DNM3, VAMP7, CLN3,
ACTN4, RAB3A, DNM2, FNBP1L, BLOC1S3, BLOC1S6, AP3B1, NDEL1, F6UKE7, KIF16B, RAB11B, KIF5C, TMEM230, TSG101, LOC114675039, RAB1A

GO term: establishment of vesicle localization
The directed movement of a vesicle to a specific location.
Identifier: GO:0051650
Synonyms: establishment of vesicle localisation
Parent terms: is a vesicle localization; is a establishment of localization in cell; is a establishment of organelle localization
Child terms with annotated genes: synaptic vesicle transport (30); establishment of pigment granule localization (8); vesicle cytoskeletal trafficking (38); dense core granule transport (4); exosomal secretion (3); dense core granule exocytosis (9)
